Smooth Muscle Cell Fat CL:0000192
Mus musculus, Enrichr library Tabula Muris

Set type: marker genes of a cell type
Resource: https://tabula-muris.ds.czbiohub.org/

Genes (86):
- Trpv1 (transient receptor potential cation channel, subfamily V, member 1)
- Tagln (transgelin)
- Slc38a11 (solute carrier family 38, member 11)
- Fam81a (family with sequence similarity 81, member A)
- Mcam (melanoma cell adhesion molecule)
- Ephx3 (epoxide hydrolase 3)
- Parm1 (prostate androgen-regulated mucin-like protein 1)
- Rbpms2 (RNA binding protein with multiple splicing 2)
- Xirp1 (xin actin-binding repeat containing 1)
- Casq2 (calsequestrin 2)
- Hey2 (hairy/enhancer-of-split related with YRPW motif 2)
- Rasl12 (RAS-like, family 12)
- Slc22a3 (solute carrier family 22 (organic cation transporter), member 3)
- Sorbs2 (sorbin and SH3 domain containing 2)
- Chn1 (chimerin 1)
- Pln (phospholamban)
- Asb2 (ankyrin repeat and SOCS box-containing 2)
- Rgs7bp (regulator of G-protein signalling 7 binding protein)
- Cap2 (cyclase associated actin cytoskeleton regulatory protein 2)
- Scn4b (sodium channel, type IV, beta)
- Myom3 (myomesin family, member 3)
- Sgca (sarcoglycan, alpha (dystrophin-associated glycoprotein))
- Lmod1 (leiomodin 1 (smooth muscle))
- Kcnab1 (potassium voltage-gated channel, shaker-related subfamily, beta member 1)
- Stac (src homology three (SH3) and cysteine rich domain)
- Ano1 (anoctamin 1, calcium activated chloride channel)
- Foxs1 (forkhead box S1)
- Lhcgr (luteinizing hormone/choriogonadotropin receptor)
- Rbm24 (RNA binding motif protein 24)
- Myom1 (myomesin 1)
- Lrrc10b (leucine rich repeat containing 10B)
- Nrip2 (nuclear receptor interacting protein 2)
- Cck (cholecystokinin)
- Npy1r (neuropeptide Y receptor Y1)
- Hrc (histidine rich calcium binding protein)
- Itga7 (integrin alpha 7)
- Slc2a4 (solute carrier family 2 (facilitated glucose transporter), member 4)
- P2rx1 (purinergic receptor P2X, ligand-gated ion channel, 1)
- Notch3 (notch 3)
- Myl1 (myosin, light polypeptide 1)
- Olfml2a (olfactomedin-like 2A)
- Myocd (myocardin)
- Klhl30 (kelch-like 30)
- Ctnna3 (catenin alpha 3)
- Trpc3 (transient receptor potential cation channel, subfamily C, member 3)
- Ccdc3 (coiled-coil domain containing 3)
- Tcap (titin-cap)
- Myh11 (myosin, heavy polypeptide 11, smooth muscle)
- Pcp4l1 (Purkinje cell protein 4-like 1)
- Fhl5 (four and a half LIM domains 5)
- Cspg4 (chondroitin sulfate proteoglycan 4)
- Cabp1 (calcium binding protein 1)
- Cacna1h (calcium channel, voltage-dependent, T type, alpha 1H subunit)
- Ppm1l (protein phosphatase 1 (formerly 2C)-like)
- Fgf1 (fibroblast growth factor 1)
- Tbx2 (T-box 2)
- Sctr (secretin receptor)
- Crhr2 (corticotropin releasing hormone receptor 2)
- Kcnk3 (potassium channel, subfamily K, member 3)
- Pdlim3 (PDZ and LIM domain 3)
- Cdh6 (cadherin 6)
- Klhl38 (kelch-like 38)
- Cacnb2 (calcium channel, voltage-dependent, beta 2 subunit)
- Cox4i2 (cytochrome c oxidase subunit 4I2)
- Kcnmb1 (potassium large conductance calcium-activated channel, subfamily M, beta member 1)
- Akap6 (A kinase anchor protein 6)
- Rgs4 (regulator of G-protein signaling 4)
- Rergl (RERG/RAS-like)
- Prkg1 (protein kinase, cGMP-dependent, type I)
- Ldb3 (LIM domain binding 3)
- Dgkb (diacylglycerol kinase, beta)
- Sncg (synuclein, gamma)
- Kcnj12 (potassium inwardly-rectifying channel, subfamily J, member 12)
- Gja4 (gap junction protein, alpha 4)
- Hspb6 (heat shock protein family B (small) member 6)
- Synpo2 (synaptopodin 2)
- Rnf152 (ring finger protein 152)
- Il34 (interleukin 34)
- Higd1b (HIG1 domain family, member 1B)
- Tesc (tescalcin)
- Jph2 (junctophilin 2)
- Susd5 (sushi domain containing 5)
- Kbtbd13 (kelch repeat and BTB (POZ) domain containing 13)
- Gpr20 (G protein-coupled receptor 20)
- Slc22a2 (solute carrier family 22 (organic cation transporter), member 2)
- Abcc8 (ATP-binding cassette, sub-family C member 8)
